Organism: Sus scrofa
Source: Gene Ontology annotations
Aspect: biological process
Evidence codes: IEA electronic annotation

Genes annotated directly (1):
- SQSTM1 (sequestosome 1): involved in, IEA

Further genes annotated to more specific terms (3):
CLU, LAMP2, HSPA8

GO term: protein targeting to vacuole involved in autophagy
The process of directing proteins towards the vacuole using signals contained within the protein, occurring as part of autophagy, the process in which cells digest parts of their own cytoplasm.
Identifier: GO:0071211
Parent terms: is a protein targeting to vacuole; part of autophagy
Child terms with annotated genes: protein targeting to lysosome involved in chaperone-mediated autophagy (3)
